Structure: CA5
Species: Caenorhabditis elegans
Database: WormBase anatomy annotations
Description: Male specific neuron, innervates dorsal muscles
Identifier: WBbt:0003805
Parent terms: is a CA neuron

Genes expressed here (4):
- gpa-15 (Guanine nucleotide-binding protein alpha-15 subunit): uncertain, WBPaper00003465
- ida-1 (Receptor-type tyrosine-protein phosphatase-like ida-1): WBPaper00004433
- cho-1 (High-affinity choline transporter 1): WBPaper00049020
- unc-17 (Vesicular acetylcholine transporter unc-17): WBPaper00049020
